DENND2A (Homo sapiens): relations recorded in curated interaction databases

DENND2A interacts with DDX39A (BioGRID) [PMID 32393512]; EWSR1 (BioGRID) [PMID 24999758]; FYN (IntAct) [PMID 31413325]; H1-5 (IntAct/BioGRID) [PMID 30021884]; PRKN (BioGRID) [PMID 35256949]; SH3KBP1 (IntAct/BioGRID) [PMID 32296183].